# defense response to Gram-negative bacterium

Organism: Gallus gallus
Source: Gene Ontology annotations
Aspect: biological process
Evidence codes: IBA biological aspect of ancestor; IDA direct assay; IEA electronic annotation; IMP mutant phenotype; ISS sequence or structural similarity

Reactions triggered in response to the presence of a Gram-negative bacterium that act to protect the cell or organism.

Genes annotated directly (11):
- RSFR (leukocyte ribonuclease A-2): involved in, IDA PMID:16803891
- AvBD10 (avian beta-defensin 10): involved in, IDA PMID:25941665; IBA
- LOC419276 (bactericidal permeability-increasing protein-like): involved in, IBA; IEA
- HMGB2 (high mobility group box 2): involved in, ISS; ISS (occurs in leukocyte; occurs in spleen; occurs in kidney); ISS (occurs in spleen; occurs in kidney); IEA
- AvBD4 (avian beta-defensin 4): involved in, IDA PMID:17346671; IDA PMID:25941665
- AvBD13 (avian beta-defensin 13): involved in, IDA PMID:15744537; IBA
- CATHB1 (cathelicidin B1): involved in, IMP PMID:17827276; IBA
- AvBD9 (avian beta-defensin 9): involved in, IDA PMID:17346671
- OVALX (ovalbumin-related protein X (SERPINB14C)): involved in, IDA PMID:23615912
- AvBD7 (avian beta-defensin 7): involved in, IDA PMID:17346671
- CATH2 (cathelicidin 2): involved in, IDA PMID:25641948; IBA

Genes annotated directly: involved in, IEA (14):
A0A8V0XYT9, AQP1, BPIFCB, CHGA, DROSHA, IL12B, LOC112532681, MPEG1, NFKBIZ, NOD1, OPTN, PRKD1, TF, TFEB

Genes annotated directly: involved in, IBA (6):
- AvBD11 (avian beta-defensin 11)
- AvBD14 (avian beta-defensin 14)
- CATH1 (cathelicidin 1)
- CATH3 (cathelicidin 3)
- LYZ (lysozyme)
- TLR4 (toll like receptor 4)

Identifier: GO:0050829
Synonyms: defence response to Gram-negative bacteria; defence response to Gram-negative bacterium; defense response to Gram-negative bacteria
Parent terms: is a defense response to bacterium
